# CMP-keto-3-deoxy-D-manno-octulosonic acid biosynthetic process

Organism: Escherichia coli K-12
Source: Gene Ontology annotations
Aspect: biological process
Evidence codes: IEA electronic annotation

The chemical reactions and pathways resulting in the formation of CMP-keto-3-deoxy-D-manno-octulosonic acid, a substance composed of the acidic sugar 3-deoxy-D-manno-octulosonic acid in glycosidic linkage with cytidine monophosphate.

Genes annotated directly (1):
- kdsB (3-deoxy-manno-octulosonate cytidylyltransferase): involved in, IEA

Identifier: GO:0033468
Synonyms: CMP-KDO biosynthesis; CMP-KDO biosynthetic process; CMP-keto-3-deoxy-D-manno-octulosonic acid anabolism; CMP-keto-3-deoxy-D-manno-octulosonic acid biosynthesis; CMP-keto-3-deoxy-D-manno-octulosonic acid formation; CMP-keto-3-deoxy-D-manno-octulosonic acid synthesis
Parent terms: is a nucleotide-sugar biosynthetic process
